Organism: Homo sapiens
Source: MSigDB 2026.2.Hs, Human Phenotype Ontology

Members (45):
- METTL5 (methyltransferase 5, N6-adenosine)
- MAP2K1 (mitogen-activated protein kinase kinase 1)
- SARS1 (seryl-tRNA synthetase 1)
- VAC14 (VAC14 component of PIKFYVE complex)
- KIF14 (kinesin family member 14)
- ANKLE2 (ankyrin repeat and LEM domain containing 2)
- CEP135 (centrosomal protein 135)
- CIT (citron rho-interacting serine/threonine kinase)
- RNU4ATAC (RNA, U4atac small nuclear)
- MFSD2A (MFSD2 lysolipid transporter A, lysophospholipid)
- CDK5RAP2 (CDK5 regulatory subunit associated protein 2)
- CENPE (centromere protein E)
- WARS1 (tryptophanyl-tRNA synthetase 1)
- SLC35C1 (solute carrier family 35 member C1)
- STIL (STIL centriolar assembly protein)
- NUP37 (nucleoporin 37)
- FDXR (ferredoxin reductase)
- TAF13 (TATA-box binding protein associated factor 13)
- DHCR7 (7-dehydrocholesterol reductase)
- CPAP (centrosome assembly and centriole elongation protein)
- PDCD6IP (programmed cell death 6 interacting protein)
- CEP152 (centrosomal protein 152)
- MCPH1 (microcephalin 1)
- RTTN (rotatin)
- FIG4 (FIG4 phosphoinositide 5-phosphatase)
- BRAF (B-Raf proto-oncogene, serine/threonine kinase)
- CDK6 (cyclin dependent kinase 6)
- TM2D3 (TM2 domain containing 3)
- ASPM (assembly factor for spindle microtubules)
- MCM7 (minichromosome maintenance complex component 7)
- KRAS (KRas proto-oncogene, GTPase)
- SASS6 (SAS-6 centriolar assembly protein)
- MBD5 (methyl-CpG binding domain protein 5)
- ARHGEF9 (Cdc42 guanine nucleotide exchange factor 9)
- NCAPD3 (non-SMC condensin II complex subunit D3)
- COPB2 (coat protein complex I subunit beta 2)
- TRAPPC10 (trafficking protein particle complex subunit 10)
- WDR62 (WD repeat domain 62)
- DPM1 (dolichyl-phosphate mannosyltransferase subunit 1, catalytic)
- FOXG1 (forkhead box G1)
- MAP2K2 (mitogen-activated protein kinase kinase 2)
- KNL1 (kinetochore scaffold 1)
- PHC1 (polyhomeotic homolog 1)
- PYCR2 (pyrroline-5-carboxylate reductase 2)
- TRAPPC14 (trafficking protein particle complex subunit 14)

Gene list: HP_HYPOPLASIA_OF_THE_FRONTAL_LOBES
Hypoplasia of the frontal lobes. Underdevelopment of the frontal lobe of the cerebrum. [https://orcid.org/0009-0006-4530-3154]
Exact source: HP:0007333
